TG(20:0/20:5(5Z,8Z,11Z,14Z,17Z)/20:3n6)
Homo sapiens, Harmonizome dataset HMDB Metabolites of Enzymes

Link: http://www.hmdb.ca/metabolites/HMDB46167
Set type: metabolite
Association: protein-metabolite associations by manual literature curation
Measurement: association by literature curation

Genes (34):
APOA1, APOA4, APOA5, APOB, APOC3, APOE, CD36, CEL, CES1, CETP, CPT1A, CPT1B, CPT2, DGAT1, DGAT2, LIPA, LIPC, LIPE, LIPF, LIPG, LPL, MGLL, MOGAT1, MOGAT2, MOGAT3,
MTTP, P4HB, PLB1, PNLIP, PNLIPRP1, PNLIPRP2, PNPLA3, PNPLA4, SLC27A1
